Organism: Homo sapiens
Source: DGIdb

Targets (8):
- ABCC8 (ATP binding cassette subfamily C member 8): blocker; ChEMBL, TTD, TdgClinicalTrial
- ABCC9 (ATP binding cassette subfamily C member 9): TTD
- G6PD (glucose-6-phosphate dehydrogenase): FDA, PharmGKB
- IRS1 (insulin receptor substrate 1): NCI
- KCNJ1 (potassium inwardly rectifying channel subfamily J member 1): TEND, TdgClinicalTrial
- KCNJ11 (potassium inwardly rectifying channel subfamily J member 11): blocker; ChEMBL, NCI, TEND, TdgClinicalTrial
- NOS1AP (nitric oxide synthase 1 adaptor protein): PharmGKB
- TNF (tumor necrosis factor): NCI

Compound: GLIMEPIRIDE
